# GRB2 events in EGFR signaling

Organism: Rattus norvegicus
Source: Reactome, Enrichment Map gene sets
Note: members projected from human orthologs

Genes (12):
Egf Kras Nras Tgfa Hras Egfr Ereg Areg Sos1 Btc Grb2 Hbegf

Identifier: R-RNO-179812.1
